# regulation of telomere maintenance (GO:0032204)

Organism: Rattus norvegicus
Source: miEAA, GO Annotations indirect mature

microRNAs (2):
rno-miR-18a-5p rno-let-7a-5p
